# Splenic Marginal Zone B-Cell Lymphoma

Organism: Homo sapiens
Source: Enrichr library DisGeNET
Set type: genes associated with a disease
Resource: https://www.disgenet.org

Genes (70):
- ARID1A (AT-rich interaction domain 1A)
- B3GAT1 (beta-1,3-glucuronyltransferase 1)
- BCL2 (BCL2 apoptosis regulator)
- BCL6 (BCL6 transcription repressor)
- BHLHE40 (basic helix-loop-helix family member e40)
- BIRC3 (baculoviral IAP repeat containing 3)
- BRAF (B-Raf proto-oncogene, serine/threonine kinase)
- BTK (Bruton tyrosine kinase)
- CCND1 (cyclin D1)
- CD22 (CD22 molecule)
- CD38 (CD38 molecule)
- CDK6 (cyclin dependent kinase 6)
- CENPX (centromere protein X)
- CLEC12A (C-type lectin domain family 12 member A)
- CLEC4D (C-type lectin domain family 4 member D)
- CLLS2 (Disrupted in B-cell neoplasia)
- COLEC10 (collectin subfamily member 10)
- CREBBP (CREB binding lysine acetyltransferase)
- CXCR3 (C-X-C motif chemokine receptor 3)
- ERCC3 (ERCC excision repair 3, TFIIH core complex helicase subunit)
- FCER2 (Fc epsilon receptor II)
- FH (fumarate hydratase)
- IFNA1 (interferon alpha 1)
- IFNA13 (interferon alpha 13)
- IGH (immunoglobulin heavy locus)
- IGHV1-2 (immunoglobulin heavy variable 1-2)
- IGHV1-69 (immunoglobulin heavy variable 1-69)
- IGHV3-69-1 (immunoglobulin heavy variable 3-69-1 (pseudogene))
- IGHV3OR16-7 (immunoglobulin heavy variable 3/OR16-7 (pseudogene))
- IGHV4-39 (immunoglobulin heavy variable 4-39)
- IGKV3-20 (immunoglobulin kappa variable 3-20)
- IKBKB (inhibitor of nuclear factor kappa B kinase subunit beta)
- IL2RA (interleukin 2 receptor subunit alpha)
- IRF5 (interferon regulatory factor 5)
- ISG20 (interferon stimulated exonuclease gene 20)
- KLF2 (KLF transcription factor 2)
- KMT2B (lysine methyltransferase 2B)
- KMT2D (lysine methyltransferase 2D)
- LOC102723407 (immunoglobulin heavy variable 4-38-2-like)
- LTB (lymphotoxin beta)
- MALT1 (MALT1 paracaspase)
- MIB1 (MIB E3 ubiquitin protein ligase 1)
- MIR182 (microRNA 182)
- MIR223 (microRNA 223)
- MIR26B (microRNA 26b)
- MME (membrane metalloendopeptidase)
- MYD88 (MYD88 innate immune signal transduction adaptor)
- NCAM1 (neural cell adhesion molecule 1)
- NFKB1 (nuclear factor kappa B subunit 1)
- NFKB2 (nuclear factor kappa B subunit 2)
- NOTCH1 (notch receptor 1)
- NOTCH2 (notch receptor 2)
- PDE10A (phosphodiesterase 10A)
- PLAT (plasminogen activator, tissue type)
- RB1 (RB transcriptional corepressor 1)
- SAMD9L (sterile alpha motif domain containing 9 like)
- SGSM3 (small G protein signaling modulator 3)
- SLC35B2 (solute carrier family 35 member B2)
- SLC3A2 (solute carrier family 3 member 2)
- SLC7A4 (solute carrier family 7 member 4)
- SMYD1 (SET and MYND domain containing 1)
- SYK (spleen associated tyrosine kinase)
- TCL1A (TCL1 family AKT coactivator A)
- TCL1B (TCL1 family AKT coactivator B)
- TERT (telomerase reverse transcriptase)
- TLR9 (toll like receptor 9)
- TNFAIP3 (TNF alpha induced protein 3)
- TP53 (tumor protein p53)
- TRAF3 (TNF receptor associated factor 3)
- ZNF608 (zinc finger protein 608)
